Organism: Mus musculus
Source: Alliance of Genome Resources curated wild-type expression
Aspect: anatomical structure

Genes expressed here (25):
- Bnc2 (basonuclin zinc finger protein 2): (TS24, knock-in reporter) PMID:26923665
- Ccn5 (cellular communication network factor 5): (TS24, immunohistochemistry) PMID:18481203
- Ctnnb1 (catenin beta 1): (TS24, immunohistochemistry) PMID:11731231; (TS28, immunohistochemistry) PMID:11731231
- Cxcl14 (C-X-C motif chemokine ligand 14): (TS24, RNA in situ) PMID:23727298
- Cyp11a1 (cytochrome P450, family 11, subfamily a, polypeptide 1): (TS26, immunohistochemistry) PMID:14576192
- Fosb (Fos B proto-oncogene, AP-1 transcription factor subunit): (TS25, immunohistochemistry) PMID:8668344
- Gclc (glutamate-cysteine ligase, catalytic subunit): (TS24, immunohistochemistry) PMID:11933164; (TS24, RNA in situ) PMID:11933164
- Gclm (glutamate-cysteine ligase, modifier subunit): (TS24, RNA in situ) PMID:11933164
- Htra1 (HtrA serine peptidase 1): (TS28, immunohistochemistry) PMID:14973287
- Id1 (inhibitor of DNA binding 1, HLH protein): (TS24, RNA in situ) PMID:8922523
- Id2 (inhibitor of DNA binding 2): (TS24, RNA in situ) PMID:8922523
- Id3 (inhibitor of DNA binding 3): (TS24, RNA in situ) PMID:8922523
- Krt14 (keratin 14): (TS24, immunohistochemistry) PMID:11731231
- Krt8 (keratin 8): (TS26, immunohistochemistry) PMID:22811268
- Lgals7 (lectin, galactose binding, soluble 7): (TS24, RNA in situ) PMID:10410902
- Lhx2 (LIM homeobox protein 2): (TS27, immunohistochemistry) PMID:22115758; (TS24, immunohistochemistry) PMID:22115758; 1 more
- Mki67 (antigen identified by monoclonal antibody Ki 67): (TS24, immunohistochemistry) PMID:11731231; (TS28, immunohistochemistry) PMID:11731231; 1 more
- Pax6 (paired box 6): (TS26, immunohistochemistry) PMID:22811268
- Rpl29 (ribosomal protein L29): (TS26, RNA in situ) PMID:10964519
- Sp1 (trans-acting transcription factor 1): (TS26, immunohistochemistry) PMID:14576192
- Tcf7l1 (transcription factor 7 like 1 (T cell specific, HMG box)): (TS24, immunohistochemistry) PMID:11731231; (TS28, immunohistochemistry) PMID:11731231
- Tcf7l2 (transcription factor 7 like 2, T cell specific, HMG box): (TS28, immunohistochemistry) PMID:11731231; (TS24, immunohistochemistry) PMID:11731231
- Tgfb1 (transforming growth factor, beta 1): (TS24, RNA in situ) PMID:2015789
- Tgfb2 (transforming growth factor, beta 2): (TS24, RNA in situ) PMID:2015789
- Tgfb3 (transforming growth factor, beta 3): (TS24, RNA in situ) PMID:2015789

Structure: vibrissa outer root sheath
Identifier: EMAPA:36478
Parent terms: part of vibrissa root sheath
